# Renal rickets

Organism: Homo sapiens
Source: Enrichr library Rare Diseases AutoRIF ARCHS4 Predictions
Set type: genes associated with a disease
Resource: https://amp.pharm.mssm.edu/geneshot/

Genes (200):
A1CF, A2M, AADAC, ABCB11, ABCB4, ABCC6, ABCG5, ABCG8, ACOX2, ACSM2B, ACSM5, ADH1A, ADH1C, ADH4, ADH6, AFM, AGT, AGXT, AGXT2, AKR1C4, ALB, ALDH4A1, AMBP, AMDHD1, ANG,
ANGPTL3, AOX1, APCS, APOA5, APOB, APOC1, APOC2, APOC3, APOC4-APOC2, APOH, ARG1, ARHGEF10L, ASGR1, ASGR2, ASL, ATRN, BAAT, BHMT2, C1RL, C1S, C2, C2orf72, C3, C3P1, C4A,
C4B, C4BPA, C5, C6, C8A, C8B, C9, CERS2, CES1, CFB, CFH, CFHR2, CFHR3, CFHR5, CFI, CHAD, CP, CPB2, CYP27A1, CYP2C18, CYP2C8, CYP2C9, CYP2D6, CYP2E1, CYP4A11,
CYP4F12, CYP4F2, CYP8B1, DPYS, EHHADH, ENTPD5, EPHX1, EPS8L2, F11, F13B, F2, F5, F7, F9, FABP1, FBP1, FGA, FGB, FGG, FGL1, FMO3, FMO5, FTCD, G6PC1, GAA,
GCKR, GJB1, GLUD1, GLYCTK, GYS2, H6PD, HAO1, HAO2, HGD, HGFAC, HNF4A, HNMT, HP, HPD, HPN, HPR, HPX, HSD17B6, IL13RA1, INHBC, ITIH1, ITIH2, ITIH3, ITIH4, KHK,
KNG1, LAMP1, MAT1A, MBL2, MGAT1, MGAT4B, MLXIPL, MST1, MST1P2, MTARC2, MTND4P20, NAGLU, NAT2, NR1H4, NR1I2, NUCB1, OAF, ORM1, ORM2, OTC, PAH, PC, PCK1, PCK2, PLG,
PON1, POR, PROC, PRODH2, RP11-903H12.5, RP4-608O15.3, RP5-966M1.6, RRBP1, SAA4, SDS, SEC16B, SELENOP, SEMA4G, SERPINA1, SERPINA11, SERPINA3, SERPINA4, SERPINA5, SERPINA7, SERPINC1, SERPIND1, SERPINF2, SERPING1, SLC22A1, SLC22A7,
SLC25A47, SLC28A1, SLC2A2, SLC38A3, SLC39A14, SLCO1B1, SLCO2B1, SNTB1, TAT, TDO2, TF, TGOLN2, TMBIM1, TMEM127, TMEM176A, TMEM37, TMPRSS6, TMT1A, TNS3, UGT1A4, UGT2B10, UGT2B4, UGT2B7, UROC1, VTN
